Organism: Macaca mulatta
Source: Gene Ontology annotations
Aspect: biological process
Evidence codes: IEA electronic annotation

Genes annotated directly (3):
- FMO1 (flavin containing dimethylaniline monoxygenase 1): involved in, IEA
- FMO2 (flavin containing dimethylaniline monoxygenase 2): involved in, IEA
- MICAL1 (microtubule associated monooxygenase, calponin and LIM domain containing 1): involved in, IEA

GO term: sulfur oxidation
The chemical reactions and pathways resulting the addition of oxygen to elemental sulfur.
Identifier: GO:0019417
Synonyms: sulphur oxidation
Parent terms: is a sulfur compound metabolic process
